centrosome pair and associated pronuclear rotation variant
Caenorhabditis elegans, WormBase phenotype annotations

Any variation in the rotation of the centrosome-pronuclear complex after its migration toward the center of the embryo, compared to control.

Identifier: WBPhenotype:0000766
Parent terms: is a embryonic cell organization biogenesis variant

Genes whose perturbation gives this phenotype (12):
- tbg-1 (Tubulin gamma chain): (allele) WBPaper00003469
- dhc-1 (Dynein heavy chain, cytoplasmic): (RNAi) WBPaper00025116
- dnc-2 (putative dynactin subunit 2): (RNAi) WBPaper00038375
- zyg-9 (Zygote defective protein 9): (RNAi) WBPaper00038375
- rot-3: (allele) WBPaper00003469
- sas-2: (allele) WBPaper00003469
- elc-1 (Elongin-C): (RNAi) WBPaper00026616
- rot-1: (allele) WBPaper00003469
- nud-1 (Nuclear migration protein nudC): (RNAi) WBPaper00004895
- dmo-2: (allele) WBPaper00003469
- tbb-2 (Tubulin beta-2 chain): (allele) WBPaper00003469; (RNAi) WBPaper00038375
- elb-1 (Ubiquitin-like domain-containing protein): (RNAi) WBPaper00026616
